# BHLHE40 (basic helix-loop-helix family member e40)

Organism: Homo sapiens
Source: ChEA3, GTEx co-expression library
Content: the 300 genes whose expression follows the factor's most closely across GTEx samples

Co-expressed genes (300):
HES1, BHLHE40-AS1, ZFP36L1, SOX7, EPHA2, RIPK4, LPAR6, SERTAD2, MPZL2, RHOV, MAFF, NFE2L2, MAST4, ARRDC3, GRHL1, TRPS1, ITPRIP, JUN, MIR205HG, SH3GL1, SHB, SNORD21, PLD2, IER3, MIDEAS,
FZD10, JAG1, PPP2R2A, SCARNA17, KLF8, SEMA3F, NECTIN4, GSPT2, ATAD2B, CARD14, RAB14, TACSTD2, RREB1, PKP4-AS1, AQP3, IRF2BP2, JUNB, ETS2, AEBP2, ZBTB7C, GRB7, LY6D, KRT15, NR1D1, COXFA4L2,
CLCA2, BARX2, CRABP2, CELSR1, RTL6, MORC3, IRF6, SFN, PRICKLE3, NCK1, MIR210HG, ZFP36, KLF6, HES2, PLEKHN1, ITPKC, TFAP2C, HILPDA, CRYBG2, ARL5B, S100A16, CD9, RAB38, RCOR1, TPRXL,
PPP1R13L, GPR87, ARHGAP40, SEMA4B, FAM110C, ALDH3B2, TP63, SNORA59A, PROM2, IVL, RARG, MAB21L4, PTBP3, PIM1, TBC1D10A, GRHL3, TPRG1, TRIM29, DUSP7, FABP5, KRT5, TICAM1, EVPL, LYPD3, EDAR,
ARF6, ALS2CL, JUP, FOSL2, S100A14, GPR157, MDFI, S100A10, BDKRB2, TMEM184A, SACK1B, NTF4, RLF, OTULIN, ATF3, TFAP2A, TMEM40, LAD1, SEC24B, RAB25, ZBTB5, ZNF395, ARL4D, GSDMC, IQANK1,
SPICE1, SOX15, PPL, TRIP10, PGM2, SRSF3, KIAA1671, CALML3, PLA2G3, ZSWIM4, KCTD11, TM4SF1, NOTCH3, TMOD3, RELA, RASSF10, IGSF3, CAPNS2, TP53AIP1, DHRS1, SLC25A43, GNA15, SOWAHC, SDC1, ZC3H12A,
SLC10A6, SNORA27, LMNA, DENND2C, TMEM79, ZNF185, NMU, ZNF750, METRNL, PKP3, EPB41L4A, AHDC1, PIM3, CD164L2, DUSP1, PTK6, MIDN, SIK1, KLF5, EVPLL, NAB1, NCCRP1, UBA6, SPHK2, CCDC120,
CENPP, IRX5, SNX33, LINC01876, IP6K1, EPHA1, C19orf33, TTC22, SNORD46, RAET1E, SERPINB13, PRRG4, ANKRD37, SACK1H, DUSP5, KBTBD6, CSNK1E, BNIPL, LINC00958, DSG1-AS1, BCOR, C6orf132, EPS8L1, ZBTB21, CDCP1,
EDN2, DSG3, EGFR-AS1, KRT13, SLK, MAP3K1, HBEGF, TNFRSF10A, GJB5, SENP3, CCNL1, MSANTD4, SMAD3, VGLL4, SNORA21, SULT2B1, RHCG, STK24, SLC35B4, GABRP, INO80D, RELCH, IL1RN, CDKN1A, UGCG,
SH2D3A, SPRY1, ACOX3, TMPRSS11GP, TRIM16, TUSC2, DUSP11, BICD2, IER5L, TMEM134, KLK11, AP2B1, TBX6, ZNF671, CLIC3, AFF4, ATP1A1-AS1, EPHX3, PDK1, ENDOU, GRHL2, AGPAT1, PERP, MAGI1-IT1, PGLYRP3,
RHOD, AGGF1, TRAF3IP2, NUDT16, TNKS2, TOB1, CAPN1, BARD1, CTTNBP2NL, EFNA1, DLL4, ATXN7, IRX4, CTNND1, SCEL, FRRS1, ATF7, ZSCAN32, UNC119B, VAV3, IPPK, GJB2, PER1, CHSY1, MAL2,
CNFN, COA5, IQCE, SIAH1, LTB4R2, RASSF9, JUND, TRPV4, PER2, ABTB3, FAM168B, TBC1D13, ERBB2, SLCO4A1-AS1, FRMD4B, LIG4, FAM135A, PPDPF, PITX1, GID8, PIGA, THSD4, NRARP, HAS3, TGM1
